# KLE

Organism: Homo sapiens
Source: Harmonizome dataset CCLE Cell Line Gene Mutation Profiles
Set type: cell line
Association: gene-cell line associations by mutation of gene in cell line
Measurement: gene mutation by hybrid capture sequencing

Genes (94):
AAK1 ABL2 ADAM17 ADAM28 ADGRG4 ALPK2 ATRX BMP4 CACNB2 CCR5 CDK11B CDK7 CEP43 CHD8 CLTCL1 CNTN1 CNTN5 CNTN6 COQ8A CREB3L2 DNMT1 DRD2 DST EDNRB EPHA6
ERN2 ETV1 FBXW7 FGFR3 FLI1 FN1 GMPS GNAS GRIA3 GSDME GUCY2C HDLBP HIF1A HMMR HNF1A HSP90B1 IL21R ILK ISG15 ITPR2 KLK7 LAMP1 LMNA LPP LRP1
MAML3 MAP3K1 MAP3K14 MCM3AP-AS1 MECOM MLLT6 MSH3 MYLK NCAM1 NCOA3 NFIA PAX3 PAX5 PDE4DIP PDZRN4 PGGT1B PGR PIK3C2B PIK3C2G PKDCC PMS1 PRKCA PRKDC RBPJ RECQL4
RPS6KA5 SIRT1 SLC6A8 SLK SNX19 STK25 STK31 STK38L TAF1 TEC TLE1 TMEM123 TNRC6B TP53 TRIM33 TRPS1 TTBK1 TTN VEGFC
